Organism: Homo sapiens
Source: ChEA3 tissue library, endocrine glands
Content: genes co-expressed with the factor in samples of this tissue

Co-expressed genes (300):
ABTB1, LRCH4, UBA7, WBP1, SRSF5, MBD6, INO80E, HDAC7, SPPL2B, MSL1, EML3, MUS81, PABPC1L, DCST2, CDK5RAP3, RBM6, ZMIZ2, FHIP2B, PABPN1, SNRNP70, FHOD1, RHPN1, RGL3, LENG8, GSDMD,
RXRB, CIMAP1B, ZNF692, DUS1L, WDR6, ZNF513, PPM1M, FBRS, ACCS, NOXA1, SH2B1, STK36, APBB3, ARRDC2, ABCA7, PPP1R12C, HNRNPUL2, PACS2, FUS, GRK2, SH3GLB2, LTBP3, NRBP2, ATN1, CFAP36,
ZNF540, HDAC10, CIRBP, EPS8L1, SYNGAP1, TDRD10, AC255361.1, LZTS2, LUC7L3, DTX3, RING1, ACBD4, MAP3K11, AHSA2P, LETMD1, TAF6L, MTMR9LP, PBX2, TLE5, CPT1B, RARG, MIB2, SAP25, ITGB7, RUSF1,
EHBP1L1, DENND6B, ZNF76, CNKSR1, RGL2, FHIP1B, RPL24, RBM17, TAF1C, MST1R, CALCOCO1, TNFSF13, HYI, ZDHHC8, MARCHF9, AKAP8L, LCN12, TAFAZZIN, PARP10, MATCAP1, LSR, ALS2CL, PRR14, MNMIP1, TMC6,
IGSF8, GRB7, CTBP1, PAXX, BAHCC1, RECQL5, AKAP17A, RHOT2, GABBR1, ENGASE, PILRB, NAB2, VPS9D1, RABGGTA, DDX39B, MAP3K6, CLASRP, RAB11B, ZNF467, STAT6, PRKRIP1, TYK2, ACAP3, EP400P1, USF2,
TSC2, PLEKHH3, SSH3, SSBP4, ZNF385A, IL17RC, PLEKHA4, STING1, TPCN1, PLCH2, CCNL2, FAM193B, NOP53, PPARD, PFKL, CACNB1, ARHGEF16, PHF1, LHX6, HNRNPH3, CDK18, MPZL2, RPL3, AGAP3, NFATC4,
SGSM2, FBXO44, SOX18, CRACDL, PNPLA7, MXD4, NPIPB3, CRIP2, POGZ, COL16A1, FAM167B, MTA1, PLXNB1, TNFSF12, EWSR1, DDAH2, SART1, MXRA8, MAPK8IP3, RPL22, STX16, CORO1B, RNPEPL1, PTK2B, FGR,
PPP1R35, EVPL, CYTH2, MYO15B, NLRP1, TDRP, ZBTB48, TEPSIN, TIA1, CROCC, SNX22, SAT1, TMEM198B, BHLHE41, RAPGEF3, PNN, XAB2, FAM156B, CDC42BPG, IP6K2, CSNK1D, CNOT3, ZNF865, PRSS50, ECHDC2,
COX7C, LUC7L, SIGIRR, HEY2, ARHGAP33, CCDC106, PRR12, SPI1, ARLN, SORBS3, PIGG, PLD2, TMEM259, CCDC61, CPSF1, PLA2G6, PCSK4, IGFLR1, DPH7, EPOR, OSBPL7, IDUA, CCHCR1, GGT7, KAT2A,
ARHGEF19, CPSF7, DOCK6, NPIPA1, SLC35E2B, RPL13A, GPR108, RPL28, HEXD, EXD3, ABCA2, TRIP10, ZNF580, TNK2, PGGHG, ARAP1, ING4, INPP5E, SYTL1, KRTAP5-9, BATF2, CD81, SLC22A31, CNOT12, ZNF133,
RTP4, RNF220, DUOXA1, FOXP4, TSPYL2, OBSCN-AS1, INO80B, SLC22A17, PFDN5, TYMP, UBTF, SAFB, TUT1, PARP12, PAN2, SRRM2, PCGF2, BTBD2, BDH2, SHFL, ARGLU1, SEMA3G, MS4A14, ZNF384, WDR59,
RP5-966M1.6, GSTM2, C1QTNF5, TUBGCP6, EPHB6, PATZ1, TRPC2, ATF6B, MEN1, TCIM, TPPP3, RASAL3, GGT2P, KRTAP5-10, ARHGEF1, LMTK3, DCAF5, SCUBE2, S100A1, PPIL2, LCAT, SHANK3, ATP1B2, STK25, ELMO3

Transcription factor: IRF3 (interferon regulatory factor 3)
